Organism: Mus musculus
Source: Alliance of Genome Resources disease annotations
Evidence codes: IEA electronic annotation

Associated genes (1):
- 2700049A03Rik (RIKEN cDNA 2700049A03 gene): implicated via orthology, IEA based on KIAA0586 (Hsa)

Disease: short-rib thoracic dysplasia 14 with polydactyly
An asphyxiating thoracic dystrophy that has material basis in homozygous mutation in the KIAA0586 gene on chromosome 14q23.
Identifier: DOID:0110096
Synonyms: SRTD14
Parent terms: is a asphyxiating thoracic dystrophy; is a autosomal recessive disease
